# GNPAT

Organism: Homo sapiens
Source: miEAA, miRTarBase mature

microRNAs (2):
hsa-miR-24-3p, hsa-miR-331-3p
